PMC7113185-41379 2019 391 MOESM1 ESM.docx-0-SMAD4 SMAD4
Homo sapiens, Enrichr library Rummagene transcription factors

Study: PMC7113185
Set type: gene sets mined from supplementary tables of open-access papers
Resource: https://rummagene.com/

Genes (37):
SMARCA4 SMARCB1 SMARCD1 SMO SNCAIP SOCS1 SOX10 SOX17 SOX2 SOX9 SPEN SPOP SPTA1 SRC SRSF2 STAG2 STAT3 STAT4 STAT5A STAT5B STK11 STK40 SUFU SUZ12 SYK
TACC3 TAF1 TAF1L TBX3 TCF3 TCF7L2 TERT TET1 TET2 TGFBR1 TGFBR2 TIPARP
